Organism: Caenorhabditis elegans
Source: Gene Ontology annotations
Aspect: cellular component
Evidence codes: IBA biological aspect of ancestor

Genes annotated directly (1):
- lin-37 (uncharacterized protein): part of, IBA

GO term: Myb complex
A multisubunit complex consisting of Myb and other proteins that regulates site specific DNA replication, gene amplification and transcriptional repression.
Identifier: GO:0031523
Synonyms: Myeloblastosis proto-oncogene protein complex
Parent terms: is a nuclear protein-containing complex
